# ZNF12 (zinc finger protein 12)

Organism: Homo sapiens
Source: ChEA3 tissue library, colon
Content: genes co-expressed with the factor in samples of this tissue

Co-expressed genes (300):
APPL1, VPS41, RBAK, AGGF1, ANKIB1, UBE3C, EXOC5, OPA1, ZBTB41, BRD7, ESYT2, TRAPPC11, ZFP62, TOMM70, LRPPRC, KIAA1143, USP1, MAPK1, UFL1, MFN1, STT3B, ACAP2, PDS5A, RBM27, PLEKHA8,
ZNF770, NBAS, RYK, SPAST, SBNO1, DDX50, TPP2, RANBP2, RFC1, NUP133, PPP4R2, MIOS, DNM1L, MLH3, STAG1, FAM20B, IARS2, PPP6R3, MAP3K7, PDIK1L, LMBR1, TOP2B, RABEP1, GTF2I, POLR2B,
EIF4B, CSNK1A1, CPD, HECTD1, TFAM, TNPO3, THAP12, ATMIN, LSM11, ARHGEF12, TTC3, MORC3, KLHDC10, ICE1, TYW1, SND1, NUP205, TMED8, UHMK1, ZNF24, CDC14B, TASOR, ZNF184, TRIM33, ZSCAN29,
CEP192, RAB3GAP2, RAD50, BCLAF1, VMA21, SETD3, EXOC8, STARD7, UBR1, TOPORS, MAP3K4, ZNF510, OSBPL8, RCOR1, UBA6, TPR, CDC40, BAG5, USP9X, DCTN4, POLR2M, ZNF204P, TRIP11, SMARCAD1, FYTTD1,
ZNF623, CPNE3, CAMSAP1, STOX1, KTN1, MAN1A2, GATC, H2BC5, TOPBP1, CLPX, SCYL2, TNPO1, ATAD1, GLCE, TCAF1, ZNF443, MSH3, FAM185BP, ZNF146, FAM199X, MBOAT2, IPO7, UBE3A, MTPN, DNA2,
LRRC58, SNRNP48, MIS18BP1, TSPYL1, MATR3, H1-2, GALNT11, MAN2A1, AQR, CAND1, EEF2, ZMYM1, PCM1, UBE4A, SELENOI, RIF1, SPTLC2, YY1, EML5, BLTP2, KRIT1, RGS9BP, NEK4, TCF20, RPS6,
PCMTD2, NIN, PURB, RPS24, DHX40, TBC1D14, KIF21A, LL0XNC01-131B10.2, BAZ1B, FANCM, DCLRE1A, PPP2R5C, GTF3C3, DEK, WAPL, CEP97, GDI2, KIF11, ALKBH5, POGK, SLC39A9, VWA8, OXR1, H1-4, KLHL23,
NSD1, ZYG11B, AHCTF1, TXNRD3, CDK13, SAR1A, CDYL, CCSAP, ZNF17, RMP64, RLIM, H3C2, FAM220A, PMPCB, WASHC4, XRN2, NUP50, FKTN, STX6, H2BP1, ZNF625-ZNF20, PLLP, CUL4A, SOCS7, SLC30A1,
GAPVD1, MOB1B, AGTPBP1, CKAP5, STYX, LNPK, H2BC9, EEF1G, THNSL1, H2AC7, ABCB10, SP3, EEF1A1, PPFIA1, UTP14C, H1-6, TMPO, ZNF670, RNF6, RP11-1378G18.1, ATP13A3, RRN3, ZNF33B, H2BC12, GTF2IP4,
ZFYVE9, CAPRIN1, TRIM24, CEP350, SIRT1, ZNF322, PAFAH1B2, TRIP12, RPS3A, BAMBI, ZNF252P, RB1CC1, H2BC27P, MINDY2, RPL7, CDCA7L, WIPI2, CENPE, ZNF286A, MSH2, ANAPC1, PRKAR2A, H2AC12, SP4, RPL12,
ATG14, FBXO45, ZKSCAN5, SMAD5, EXOC4, DDX21, THOC1, VPS50, VPS54, AK3P3, DESI2, RARS1, NCBP1, ARPP19, FZD3, SLC5A3, GUSBP4, HLCS, EIF2S3, THUMPD3, RIMBP3C, ZNRF3, LANCL1, RPS4X, KLHL12,
H2AC13, CCZ1, SETX, CPSF2, WDHD1, ZZZ3, SENP6, H4C2, RP11-423H2.1, RPL26, MIB1, H2AZ2, ARHGAP5, ITCH, GPR180, H2BC12L, KDM5A, AASDH, CAB39, NFYB, RPS18, C1GALT1, CRK, PPA1, MBLAC2
